# NCI-H209

Organism: Homo sapiens
Source: Enrichr library DepMap CRISPR GeneDependency CellLines 2023
Set type: genes whose CRISPR knockout reduces the fitness of a cancer cell line
Resource: https://depmap.org/

Genes (398):
ABHD17A, ADAT3, ADH5, ADSS2, AGAP9, AIFM1, AK2, AKIRIN1, ALAS1, ANKRD52, AQP7, ARHGAP27, ARID1A, ARID2, ARTN, ASCL1, ATIC, ATP23, ATP5ME, ATP5MG, ATP5MGL, ATP5PF, ATP5PO, ATXN10, AURKAIP1,
BAP1, BARD1, BET1, BIRC6, BMPR1A, BRD2, BRD7, BRPF1, C18ORF21, C1D, C1QBP, C9orf78, CA5A, CAB39, CACNB3, CAMLG, CBLL1, CCDC12, CCDC144A, CCNE2, CDIN1, CENPP, CEP131, CEP350, CEP55,
CEPT1, CHKA, CHTF18, CHTF8, CIT, CITED4, CKS2, CMC1, CNN2, CNOT9, COA5, COA6, COA7, COIL, COQ2, COX5B, COX6B1, COX6C, COXFA4, CTAGE9, CTC1, CUL2, CWC25, CYC1, DCAF15,
DCP2, DCTN1, DDN, DHODH, DHX30, DICER1, DLD, DLST, DNAJA1, DNAJC7, DNLZ, DOT1L, DPY30, DROSHA, DSCC1, E2F1, E2F3, EARS2, ECSIT, EDC4, EED, EEFSEC, EIF4E2, EIF5AL1, EIF5B,
EIPR1, EP300, EPOP, EXOC8, FAM229A, FBXO11, FDFT1, FLCN, FLII, FOXA2, FPGS, GART, GEN1, GET1, GET4, GFM1, GFM2, GJA3, GOLGA6L6, GOLGA8R, GTF2I, GUCA2A, H2AC7, H3-4, H3C4,
HDAC1, HIGD2A, HK2, HNRNPA0, IMMT, IMPDH2, INS, INSM1, INTS15, IPPK, IRX2, ISL1, IST1, KAT7, KDM1A, KDM8, KEAP1, KIF14, KRABD5, KRT18, KRTAP10-9, KRTAP17-1, KRTAP5-3, KRTAP9-6, LAGE3,
LAMTOR1, LAMTOR4, LARS2, LCE1B, LDB1, LENG1, LENG8, LGALS9B, LIG1, LIN54, LRRC37A2, LRRC37B, LSM12, MACF1, MAP1LC3B, MARCKSL1, MED10, MED24, MED7, MEN1, MFN1, MIB1, MIIP, MIMS1, MKRN1,
MON2, MRM2, MRPL11, MRPL16, MRPL17, MRPL18, MRPL19, MRPL22, MRPL24, MRPL28, MRPL3, MRPL44, MRPL46, MRPL47, MRPL48, MRPL51, MRPL54, MRPL58, MRPS17, MRPS18B, MRPS18C, MRPS2, MRPS25, MRPS26, MRPS27,
MRPS28, MRPS30, MRPS35, MRPS6, MRPS7, MSL1, MT2A, MTF1, MTHFD1, MTRF1L, MYBL2, MYCL, NABP2, NACA2, NAF1, NAMPT, NDE1, NDUFA1, NDUFA10, NDUFA13, NDUFA2, NDUFA6, NDUFA8, NDUFA9, NDUFAF4,
NDUFB4, NDUFB5, NDUFB8, NDUFC1, NDUFS1, NDUFS2, NDUFS3, NDUFS7, NDUFV1, NDUFV2, NFIB, NKX2-1, NMNAT1, NOSIP, NSMCE4A, NSRP1, NUP35, NUP58, NXT1, OR10A4, OR1E2, OR7G2, OTUD5, OVOL2, PALB2,
PAXIP1, PBRM1, PC, PDCD5, PDCD6IP, PDCL3, PDE12, PDSS1, PFAS, PIK3R4, PITRM1, PLEKHM1, PNISR, POLG, POLR2M, POLR3GL, POM121, PPME1, PQBP1, PRB2, PRCC, PRORP, PRPF39, PSMF1, PSTK,
PTAR1, PTBP1, PTCD1, QRSL1, RANBP1, RASA4, RBM12, RBM33, RBSN, RFC1, RFK, RMND1, RND1, RNF25, RNF40, RPIA, RRAGA, RSRC2, RTN4IP1, RTTN, SAMD4B, SAP130, SCNM1, SCO2, SDHA,
SDHB, SEC62, SEPHS2, SEPSECS, SERF2, SETD2, SFTA2, SIMC1, SINHCAF, SLC25A5, SLC25A51, SLC2A1, SLC3A2, SLC52A2, SLC7A1, SMARCA4, SMCHD1, SNRNP48, SOX1, SPAG5, SPATA31A7, SPECC1L, SQLE, SREBF2, SRM,
SRRM2, SSH2, STAG2, SUCLA2, SUCLG1, SUZ12, TADA2A, TADA3, TAF1D, TAF4, TAFAZZIN, TCERG1, TEFM, TEN1, THAP5, THOC6, THRAP3, TIMM8A, TIPRL, TKT, TMEM167A, TMEM242, TMEM41B, TMSB10, TMSB4X,
TMX2, TOR2A, TPRKB, TRMT10C, TRUB2, TSEN34, TSFM, TSPYL5, TUFM, TWNK, TXNRD1, UBA6, UBAP2L, UBE2S, UBE2V1, UBR5, UMPS, UQCC1, UQCC3, UQCR10, UQCRB, UQCRQ, USE1, USP17L13, USP18,
UTP14A, VCPIP1, VMA21, VPS45, VPS52, VPS53, VPS54, WAC, WAPL, WARS2, WDR26, YEATS2, YME1L1, ZC3H13, ZC3H3, ZFC3H1, ZNF143, ZNF273, ZNF468, ZNF91, ZNHIT1, ZRANB2, ZZZ3
